TG(20:0/22:6(4Z,7Z,10Z,13Z,16Z,19Z)/22:5(4Z,7Z,10Z,13Z,16Z))
Homo sapiens, Harmonizome dataset HMDB Metabolites of Enzymes

Link: http://www.hmdb.ca/metabolites/HMDB46223
Set type: metabolite
Association: protein-metabolite associations by manual literature curation
Measurement: association by literature curation

Genes (34):
- APOA1 (apolipoprotein A1)
- APOA4 (apolipoprotein A4)
- APOA5 (apolipoprotein A5)
- APOB (apolipoprotein B)
- APOC3 (apolipoprotein C3)
- APOE (apolipoprotein E)
- CD36 (CD36 molecule (CD36 blood group))
- CEL (carboxyl ester lipase)
- CES1 (carboxylesterase 1)
- CETP (cholesteryl ester transfer protein)
- CPT1A (carnitine palmitoyltransferase 1A)
- CPT1B (carnitine palmitoyltransferase 1B)
- CPT2 (carnitine palmitoyltransferase 2)
- DGAT1 (diacylglycerol O-acyltransferase 1)
- DGAT2 (diacylglycerol O-acyltransferase 2)
- LIPA (lipase A, lysosomal acid type)
- LIPC (lipase C, hepatic type)
- LIPE (lipase E, hormone sensitive type)
- LIPF (lipase F, gastric type)
- LIPG (lipase G, endothelial type)
- LPL (lipoprotein lipase)
- MGLL (monoglyceride lipase)
- MOGAT1 (monoacylglycerol O-acyltransferase 1)
- MOGAT2 (monoacylglycerol O-acyltransferase 2)
- MOGAT3 (monoacylglycerol O-acyltransferase 3)
- MTTP (microsomal triglyceride transfer protein)
- P4HB (prolyl 4-hydroxylase subunit beta)
- PLB1 (phospholipase B1)
- PNLIP (pancreatic lipase)
- PNLIPRP1 (pancreatic lipase related protein 1)
- PNLIPRP2 (pancreatic lipase related protein 2 (gene/pseudogene))
- PNPLA3 (patatin like domain 3, 1-acylglycerol-3-phosphate O-acyltransferase)
- PNPLA4 (patatin like domain 4, phospholipase and triacylglycerol lipase)
- SLC27A1 (solute carrier family 27 member 1)
